Organism: Saccharomyces cerevisiae S288C
Source: Alliance of Genome Resources disease annotations
Evidence codes: IEA electronic annotation

Associated genes (3):
- CTP1 (Ctp1p): implicated via orthology, IEA based on SLC25A1 (Hsa)
- MRX20 (Mrx20p): implicated via orthology, IEA based on SLC25A1 (Hsa)
- SNC1 (SNAP receptor SNC1): implicated via orthology, IEA based on VAMP1 (Hsa)

Further genes annotated to more specific terms (9):
- ALG14 (N-acetylglucosaminyldiphosphodolichol N-acetylglucosaminyltransferase anchoring subunit ALG14)
- GFA1 (glutamine--fructose-6-phosphate transaminase (isomerizing) GFA1)
- CCH1 (calcium channel protein CCH1)
- SPO20 (Spo20p)
- ALG2 (GDP-Man:Man(1)GlcNAc(2)-PP-dolichol alpha-1,3-mannosyltransferase)
- YMR084W (putative glutamine--fructose-6-phosphate transaminase)
- ALG7 (UDP-N-acetylglucosamine--dolichyl-phosphate N-acetylglucosaminephosphotransferase)
- CAT2 (carnitine O-acetyltransferase CAT2)
- YMR085W (uncharacterized protein)

Disease: congenital myasthenic syndrome
A neuromuscular junction disease that is characterized by weakness and easy fatiguability resulting from a genetic defect at the junction where the nerve stimulates muscle activity that result in muscle weakness and may affect nerve cells (presynaptic), muscle cells (postsynaptic) or the space between nerve and muscle cells (synaptic).
Identifier: DOID:3635
Synonyms: congenital myasthenia; congenital myasthenia gravi; congenital myasthenia gravis; congenital myasthenic syndrome, dominant/recessive; congenital myasthenic syndromes; congenital slow-channel myasthenic syndrome
Parent terms: is a physical disorder; is a neuromuscular junction disease
Child terms with annotated genes: congenital myasthenic syndrome 15 (1); congenital myasthenic syndrome 12 (3); congenital myasthenic syndrome 14 (1); congenital myasthenic syndrome 6 (1); congenital myasthenic syndrome 13 (1); congenital myasthenic syndrome 16 (1); developmental and epileptic encephalopathy 117 (1)
